cellular response to misfolded protein (GO:0071218)
Caenorhabditis elegans, WormEnrichr library GO Biological Process GeneRIF

Set type: genes linked to the term through PubMed papers that mention both

Genes (20):
dct-17, cdc-48.1, cox-5B, ire-1, nuo-6, jamp-1, octr-1, hpl-2, tdp-1, daf-7, daf-28, atfs-1, haf-1, mev-1, chn-1, mdt-15, slc-25A37, clpp-1, pgp-3, daf-16
